# secretion of lysosomal enzymes

Organism: Mus musculus
Source: miEAA, miRPathDB GO Biological process mature

microRNAs (6):
mmu-miR-141-3p, mmu-miR-200a-3p, mmu-miR-448-3p, mmu-miR-615-5p, mmu-miR-669i, mmu-miR-669j
